Gene list: dendritic spine maintenance
Species: Homo sapiens
Database: Harmonizome dataset GO Biological Process Annotations
Description: The organization process that preserves a dendritic spine in a stable functional or structural state. A dendritic spine is a specialized protrusion from a neuronal dendrite and is involved in synaptic transmission. (Gene Ontology, GO_0097062)
Link: http://amigo.geneontology.org/amigo/term/GO:0097062
Set type: biological process
Association: gene-biological process associations from curated gene annotations
Measurement: association by literature curation

Genes (7):
ABL2, CTTN, ITGA3, ITPKA, MTMR2, PICK1, TANC1
